Organism: Homo sapiens
Source: Gene Ontology annotations
Aspect: biological process
Evidence codes: IDA direct assay; IEA electronic annotation; IMP mutant phenotype; ISS sequence or structural similarity

Genes annotated directly (13):
- HYAL1 (hyaluronidase 1): involved in, IDA (occurs in keratinocyte) PMID:21699545
- MAPK14 (mitogen-activated protein kinase 14): involved in, IDA PMID:35857590; IEA
- MME (membrane metalloendopeptidase): involved in, IDA PMID:20876573
- DSG1 (desmoglein 1): involved in, IDA PMID:24594668
- CDKN1A (cyclin dependent kinase inhibitor 1A): involved in, ISS; IEA
- NLRP1 (NLR family pyrin domain containing 1): involved in, IMP PMID:30096351
- HYAL3 (hyaluronidase 3): involved in, IDA (occurs in keratinocyte) PMID:21699545
- HYAL2 (hyaluronidase 2): involved in, IDA (occurs in keratinocyte) PMID:21699545
- CRIP1 (cysteine rich protein 1): involved in, IDA (occurs in keratinocyte) PMID:20415737
- MAPK11 (mitogen-activated protein kinase 11): involved in, IDA PMID:35857590; IEA
- STK11 (serine/threonine kinase 11): involved in, IDA PMID:25329316; IEA
- MAP3K20 (mitogen-activated protein kinase kinase kinase 20): involved in, IDA PMID:32289254; IDA PMID:35857590
- MFAP4 (microfibril associated protein 4): involved in, IDA (occurs in skin of body) PMID:22355679

GO term: cellular response to UV-B
Any process that results in a change in state or activity of a cell (in terms of movement, secretion, enzyme production, gene expression, etc.) as a result of a UV-B radiation stimulus. UV-B radiation (UV-B light) spans the wavelengths 280 to 315 nm.
Identifier: GO:0071493
Synonyms: cellular response to medium wave ultraviolet light stimulus; cellular response to medium wave ultraviolet radiation stimulus; cellular response to UV-B light stimulus; cellular response to UV-B radiation stimulus; cellular response to UVB light stimulus; cellular response to UVB radiation stimulus
Parent terms: is a response to UV-B; is a cellular response to UV
